tryptophan degradation I (via anthranilate)
Mus musculus, MouseCyc, ConsensusPathDB

Genes (4):
- Afmid (arylformamidase)
- Ido1 (indoleamine 2,3-dioxygenase 1)
- Kynu (kynureninase)
- Tdo2 (tryptophan 2,3-dioxygenase)
